Set: PMC8194991-s3 Gse136043 Lc bbab197.xls-UP-Gene Symbol
Species: Homo sapiens
Database: Enrichr library Rummagene signatures
Study: PMC8194991, GSE136043
Set type: gene sets mined from supplementary tables of open-access papers
Resource: https://rummagene.com/

Labelled up (686):
ABCA12, ABCC3, ABHD17A, ABHD17B, ACAN, ACAP3, ACER2, ACOD1, ACP6, ACR, ACY1, ADAM28, ADAM8, ADAMTS14, ADAMTS16, ADCK5, ADGRF1, ADM2, ADORA3, ADSS1, AEN, AGR2, AK4, AK4P3, AKR1B10,
AKR1B15, ALDH18A1, ALDH1L1, ALDOA, ALKAL1, ANKFN1, ANKRD22, ANKRD55, ANLN, ANO9, ANXA10, AP1G2, AP3S2, APBB1, APEH, APPL2, AQP6, ARFIP2, ARHGDIB, ARHGEF16, ARHGEF19, ARID5A, ASPHD1, ASPNAT, ASS1,
ATAD5, ATAT1, ATF2, ATL2, ATP10B, ATP13A1, ATP1A3, ATP6V0B, ATP7A, B3GAT1, B3GNT3, B4GALT3, B9D1, BAIAP2L1, BANF1, BASP1, BAZ1A, BBLN, BCAS1, BIK, BLK, BMP2K, BMS1, BNIP5, BORCS5,
BPIFA1, BPIFB1, BZW2, C1GALT1, C1QTNF4, C1QTNF6, C2CD4A, C3, CA5B, CABYR, CAMK1D, CAMK2B, CAPN13, CAPN8, CASK, CASR, CCHCR1, CCL20, CCL24, CCNO, CD180, CD24, CD46, CD79A, CDC25C,
CDCA3, CDCA7, CDCA8, CDH3, CDKN2A, CEACAM1, CEACAM21, CEACAM5, CEACAM6, CEACAM7, CELSR3, CEP85, CERS4, CFAP20DC, CHAC1, CHD6, CHPF, CHRNA1, CHST15, CILP2, CKMT1A, CKMT1B, CLDN4, CLIC5, CLIC6,
CNFN, CNNM2, CNOT3, COL10A1, COL17A1, COL24A1, COL5A1, COMP, CP, CPNE4, CPNE5, CPNE7, CPT1B, CR1, CR1L, CRCP, CREB3L1, CREB3L4, CSTPP1, CXCL13, CXCL14, CXCR3, CXXC5, CYC1, CYP1B1,
CYP27B1, DCAF4, DCAF4L1, DCAF4L2, DDX11, DDX11L8, DDX12P, DENND2B, DEPTOR, DERL3, DIPK1A, DIRAS1, DLX1, DLX5, DNAAF2, DNAAF5, DNAH14, DNAJA3, DNM1, DPEP3, DPY19L1, DPYSL4, DSP, DTX2, DUS1L,
E2F5, E2F8, ECE2, EFNB3, EGF, EHF, EIF2AK1, ELAPOR1, ELF3, ELFN2, ELL3, EMB, ENTPD6, EPHA10, EPN3, EPOP, EPS8, ERI3, ERN2, ERO1A, ETNK2, EXOC3L1, F12, F2RL1, FAM169A,
FAM89B, FBLIM1, FBXL20, FBXO16, FBXO32, FBXO41, FCGBP, FERMT1, FFAR2, FGF11, FGL1, FHL2, FOXA1, FRK, FRMD5, FUCA1, FUT8, GALNT7, GAPDH, GCGR, GDF11, GFPT1, GFUS, GGCT, GJB2,
GLIS3, GMDS, GOLGA7B, GOLM1, GPR108, GPR160, GPR68, GPR88, GPRIN1, GPS1, GPT2, GRAMD2B, GREM1, GRHL1, GRIN2C, GRIP1, GRTP1, GSDMC, GSTA1, GSTA2, GSTA3, GSTA5, H2BC5, H4C1, H4C11,
H4C12, H4C13, H4C14, H4C15, H4C16, H4C2, H4C3, H4C4, H4C5, H4C6, H4C8, H4C9, HAMP, HCN3, HCN4, HDGF, HES2, HGD, HMGB3, HMX1, HNRNPH1, HOXB13, HS3ST1, HS6ST2, HSD17B2,
HSH2D, HSPB1, HUS1B, ICA1, IDUA, IER3, IFITM1, IFITM3, IFNLR1, IFRD2, IGFBP2, IGSF8, IGSF9, IL15RA, IL17RC, IL4I1, INHBB, IRF3, IRF7, ISYNA1, ITGB4, ITPKA, ITPRID1, ITSN2, IYD,
KCNK1, KCNK12, KCNQ3, KCTD5, KDELR2, KDELR3, KIAA1217, KICS2, KIF26B, KIF2C, KLHL7, KLK10, KNG1, KRT81, KRTAP19-1, KRTAP2-1, KRTAP2-2, KRTAP2-3, KRTAP2-4, KRTAP4-11, LAD1, LCE1B, LCE1C, LCE1E, LCE3A,
LCE3B, LCE3C, LCE3D, LCE3E, LCN2, LCOR, LEMD1, LGALS3BP, LGALS4, LGR4, LIF, LIMK1, LINGO1, LMF1, LPAR5, LRG1, LRRC15, LRRC31, LRRC61, LRRN1, LTC4S, LTF, LTK, LUZP2, LY6E,
LYPLA2, MAD2L2, MAMDC4, MAML1, MANEAL, MAP1A, MAP1B, MAP2K2, MAP7D2, MAST1, MCRIP2, MDK, MEF2D, MESP1, MESP2, METTL1, METTL25B, METTL26, MFSD6L, MIB2, MICAL3, MICALL2, MINAR1, MIOX, MMP11,
MMP12, MNX1, MPC2, MRPL12, MRPS18B, MSI2, MT-CO1, MT-CO2, MT-CYB, MTA3, MUC4, MX1, MX2, MYMK, NAALADL2, NADK2, NALF2, NARF, NCAPD3, NDUFS8, NECTIN1, NECTIN4, NEK6, NET1, NFE2L3,
NFKBIZ, NFU1, NGEF, NHS, NINJ1, NIPAL1, NLN, NOS1AP, NPEPPS, NRSN2, NRXN3, NSUN5, NSUN5P2, NUAK2, NUDT16L1, OCIAD2, ODAD3, ODF2, OR1S1, OR1S2, OR5L1, OR5L2, OTX1, OVOL1, P4HTM,
PABPC1L, PABPC4, PAFAH1B3, PAIP2B, PAX9, PBX4, PC, PCGF1, PDXDC1, PDXDC2P, PHLDA2, PHLDB2, PIAS3, PIDD1, PITX1, PITX2, PKIB, PKP2, PLCH2, PLEK2, PLEKHS1, PLIN3, PLIN5, PLPP5, PLXNB2,
PLXNB3, PNMA5, POLE2, POLM, POU3F1, POU3F2, PPAT, PPDPF, PPEF1, PPIC, PPIF, PPM1J, PPP1R14B, PRDX4, PROM1, PRPS2, PRRC1, PRSS22, PSAT1, PSD, PSG1, PSG3, PSG4, PSG6, PSG7,
PSG8, PSG9, PSMC4, PTBP3, PTPN23, PTPRCAP, PTPRZ1, PUDP, PYCR1, QTGAL, RAB11FIP4, RAB26, RAB3IP, RABEP2, RAD51B, RAD54L, RAD9A, RALGPS2, RAMP1, RAPH1, RAVER1, RBBP4, RBM14, RBM14-RBM4, RCAN3,
RCCD1, RCN3, REEP6, RELA, RET, RGS17, RHBDF2, RHBDL2, RHBG, RHOV, RIPK4, RNASE2, RNASE3, RNF183, RNF207, RNLS, RPL28, RPL29, RPL39L, RRAD, RRM2, RSPH9, RUNX1, S100B, SAA1,
SAA2, SAA4, SALL4, SAMD4A, SAPCD1, SAPCD2, SAR1B, SBK1, SCUBE3, SDC1, SDS, SEC24A, SEC24D, SELENOM, SERPINA6, SFXN2, SGPP2, SGSM3, SH3GL1, SHF, SIDT1, SIX1, SIX4, SLC10A7, SLC12A7,
SLC15A1, SLC16A10, SLC16A7, SLC16A8, SLC1A5, SLC1A7, SLC25A39, SLC27A2, SLC2A1, SLC2A5, SLC30A3, SLC30A7, SLC33A2, SLC35D1, SLC38A10, SLC38A2, SLC39A11, SLC44A4, SLC4A11, SLC67A1, SLC7A5, SLC8A2, SMOX, SMPDL3B, SNCB,
SNED1, SNX8, SORBS1, SOX2, SOX8, SPATA13, SPATA20, SPINK1, SPINK2, SPP1, SPSB1, SPTBN2, SPTBN4, SRPK1, SRRM1, ST14, ST6GALNAC1, STEAP3, STIL, STK32A, STK39, STPG3, STRA6, STRBP, STYK1,
SUN1, SUSD4, SYNGR1, SYT12, SYTL1, TAB3, TANC2, TAPBP, TBC1D7, TECR, TENT5C, TFF1, TFF3, THBS4, TINAGL1, TIPARP, TJP3, TLR6, TM7SF2, TMCO4, TMED3, TMEM106B, TMEM132A, TMEM184A, TMEM238,
TMEM61, TMEM63A, TMEM63C, TMEM87B, TMEM91, TMPRSS2, TMPRSS4, TNFRSF14, TNFRSF21, TOMM20L, TOX3, TP53INP1, TPBG, TPD52L1, TPI1, TPSG1, TRAFD1, TRIM29, TRIM68, TROAP, TRPT1, TSPAN1, TSPAN8, TTC3, TTC39A,
TUSC1, TYMP, UBE2G2, UBE2W, UGT8, UNC5CL, UNC93B1, USP21, UTS2R, VHL, VMP1, VPREB3, VSTM2L, VTCN1, WASHC2A, WASHC2C, WDR38, WDR86, WEE1, WFDC2, WHRN, WIPF3, WNK1, WNK2, XBP1,
YIF1A, ZBTB25, ZBTB48, ZDHHC18, ZDHHC9, ZFTRAF1, ZNF217, ZNF280B, ZNF512B, ZNF513, ZNF687
